# regulation of protein localization to cell periphery (GO:1904375)

Organism: Homo sapiens
Source: miEAA, GO Annotations indirect mature

microRNAs (15):
- hsa-miR-4429
- hsa-miR-6089
- hsa-miR-320c
- hsa-miR-4644
- hsa-miR-4722-5p
- hsa-miR-19b-3p
- hsa-miR-4768-3p
- hsa-miR-320b
- hsa-miR-320a-3p
- hsa-miR-320d
- hsa-miR-485-5p
- hsa-miR-218-1-3p
- hsa-miR-6721-5p
- hsa-miR-320e
- hsa-miR-7112-5p
